Organism: Drosophila melanogaster
Source: Gene Ontology annotations
Aspect: biological process
Evidence codes: IDA direct assay; IEA electronic annotation; IGI genetic interaction; IMP mutant phenotype; ISS sequence or structural similarity

Genes annotated directly (23):
- RhoGEF64C (Rho guanine nucleotide exchange factor at 64C): involved in, IGI with Rho1 PMID:17021037
- salm (spalt major): involved in, IMP PMID:10491268
- trh (trachealess): involved in, IMP PMID:10491268
- cv-c (crossveinless c): involved in, IMP PMID:15843408; IMP PMID:17021037
- Abd-B (Abdominal B): involved in, IMP PMID:10491268
- en (engrailed): involved in, IMP PMID:15930099
- sqh (spaghetti squash): involved in, IMP PMID:17021037
- Egfr (Epidermal growth factor receptor): involved in, IMP PMID:15930099
- Rho1 (Rho1): involved in, IMP PMID:17021037
- wash (washout): involved in, IMP PMID:18159949
- pan (pangolin): involved in, IMP PMID:15930099; ISS; IEA
- ci (cubitus interruptus): involved in, IMP PMID:15930099
- spi (spitz): involved in, IMP PMID:15930099
- wg (wingless): involved in, IMP PMID:15930099
- zip (zipper): involved in, IDA PMID:17021037
- ct (cut): involved in, IMP PMID:10491268
- Trf2 (TATA box binding protein-related factor 2): involved in, IMP PMID:17366598
- hh (hedgehog): involved in, IMP PMID:15930099
- RhoGEF2 (Rho guanine nucleotide exchange factor 2): involved in, IMP PMID:17021037
- ems (empty spiracles): involved in, IMP PMID:10491268
- lin (lines): involved in, IMP PMID:9477325
- L (Lobe): involved in, IMP PMID:17323106
- Btk (Bruton tyrosine kinase): involved in, IMP PMID:25305143

GO term: spiracle morphogenesis, open tracheal system
The process in which the anatomical structures of a spiracle are generated and organized. Spiracles are the openings in the insect open tracheal system; externally they connect to the epidermis and internally they connect to the tracheal trunk.
Identifier: GO:0035277
Synonyms: spiracle morphogenesis
Parent terms: is a anatomical structure morphogenesis; part of open tracheal system development
